renal glycosuria
Rattus norvegicus, Rat Genome Database disease ontology annotations

A renal tubular transport disease characterized by decreased renal tubular resorption of glucose from the urine in the absence of hyperglycemia and other signs of tubular dysfunction.

Identifier: DOID:9432
Synonyms: GLYS; GLYS1; renal diabetes; renal glucosuria
Parent terms: is a renal tubular transport disease; is a Glycosuria
Child terms with annotated genes: cataract 47 (1); familial renal glucosuria (2)
Evidence codes: ISO sequence orthology; ISS sequence or structural similarity

Genes annotated directly (3):
- Hnrnpf (heterogeneous nuclear ribonucleoprotein F): ISS from MouseDO
- Slc5a1 (solute carrier family 5 member 1): ISO from ClinVar PMID:25741868
- Slc5a2 (solute carrier family 5 member 2): ISO PMID:12436245; ISO from CTD PMID:14614622; ISO PMID:14614622; 1 more

Further genes annotated to more specific terms (2):
- Slitrk2 (SLIT and NTRK-like family, member 2)
- Slc16a12 (solute carrier family 16, member 12)
